bicellular tight junction assembly (GO:0070830)
Drosophila melanogaster, FlyEnrichr library GO Biological Process GeneRIF Predicted zscore

Set type: genes predicted for the term from their co-expression with genes already linked to it

Genes (10):
Akap200 BubR1 Chro cnk cos Ino80 Klp61F Nup214 sti trr
